microRNA set: CXXC1
Species: Homo sapiens
Database: miEAA, NPInter mature

microRNAs (15):
- hsa-miR-103a-2-5p
- hsa-miR-107
- hsa-miR-1287-5p
- hsa-miR-1299
- hsa-miR-24-2-5p
- hsa-miR-28-3p
- hsa-miR-3127-5p
- hsa-miR-3191-3p
- hsa-miR-324-3p
- hsa-miR-494-3p
- hsa-miR-505-3p
- hsa-miR-548q
- hsa-miR-615-3p
- hsa-miR-638
- hsa-miR-921
